# ERCC4-ERCC1 complex

Organism: Macaca mulatta
Source: Gene Ontology annotations
Aspect: cellular component
Evidence codes: IBA biological aspect of ancestor; IEA electronic annotation

A heterodimeric nucleotide-excision repair complex that has endonuclease activity specific for bubble structures characteristic of certain DNA lesions. The subunits are known as XPF/ERCC4 and ERCC1 in mammals, and Rad1p and Rad10p in S. cerevisiae.

Genes annotated directly (4):
- ERCC4 (ERCC excision repair 4, endonuclease catalytic subunit): part of, IEA
- XRCC1 (X-ray repair cross complementing 1): part of, IEA
- ERCC1 (ERCC excision repair 1, endonuclease non-catalytic subunit): part of, IEA; IBA
- SLX4 (SLX4 structure-specific endonuclease subunit): colocalizes with, IEA

Identifier: GO:0070522
Synonyms: Rad1-Rad10 complex; XPF-ERCC1 complex
Parent terms: is a nucleotide-excision repair complex
